Disease: Fanconi renotubular syndrome 3
Species: Rattus norvegicus
Database: Alliance of Genome Resources disease annotations
Description: A Fanconi syndrome that is characterized by characterized by rickets, impaired growth, glucosuria, generalized aminoaciduria, phosphaturia, metabolic acidosis, and low molecular weight proteinuria and that has material basis in heterozygous mutation in the EHHADH gene on chromosome 3q27.
Identifier: DOID:0080759
Synonyms: EHHADH-RELATED CONDITION; Fanconi syndrome 3; FRTS3
Parent terms: is a autosomal dominant disease; is a Fanconi syndrome
Evidence codes: IEA electronic annotation

Associated genes (1):
- Ehhadh (enoyl-CoA hydratase and 3-hydroxyacyl CoA dehydrogenase): implicated via orthology, IEA based on EHHADH (Hsa)
